Organism: Mus musculus
Source: miEAA, miRTarBase mature

microRNAs (7):
- mmu-miR-1903
- mmu-miR-297b-3p
- mmu-miR-376c-3p
- mmu-miR-466a-3p
- mmu-miR-466d-3p
- mmu-miR-466e-3p
- mmu-miR-467g

microRNA set: Ptpro
